# stress-induced childhood-onset neurodegeneration with variable ataxia and seizures

Organism: Rattus norvegicus
Source: Rat Genome Database disease ontology annotations
Evidence codes: ISO sequence orthology

A neurodegenerative disease characterized by variable ataxia and seizures, has material basis in homozygous mutation in the ADPRHL2 gene on chromosome 1p34, and has symptom seizures, muscle weakness, giat ataxia, impaired speech, hearing loss, and cerebellar atrophy.

Genes annotated directly (1):
- Adprs (ADP-ribosylserine hydrolase): ISO from OMIM; ISO from ClinVar PMID:25741868

Identifier: DOID:0070352
Synonyms: ADPRHL2-RELATED DISORDER; ADPRS-RELATED CONDITION; CONDSIAS; NEURODEGENERATION, CHILDHOOD-ONSET, STRESS-INDUCED, WITH VARIABLE ATAXIA AND SEIZURES
Parent terms: is a autosomal recessive disease; is a neurodegenerative disease; is a epilepsy; is a Ataxia
